Organism: Canis lupus familiaris
Source: Gene Ontology annotations
Aspect: cellular component
Evidence codes: IBA biological aspect of ancestor; IEA electronic annotation

Genes annotated directly (1):
- PIK3R4 (phosphoinositide-3-kinase regulatory subunit 4): is active in, IBA | located in, IEA

GO term: nucleus-vacuole junction
An organelle membrane contact site formed between the vacuole membrane and the outer nuclear membrane. In S. cerevisiae these contacts are mediated through direct physical interaction between Vac8p and Nvj1p.
Identifier: GO:0071561
Synonyms: nucleus-vacuole membrane contact site; NV junction; NVJ
Parent terms: is a organelle membrane contact site
